Sulfite oxidase deficiency due to molybdenum cofactor deficiency type C ORPHA:308400
Homo sapiens, Enrichr library Orphanet Augmented 2021

Set type: genes associated with a disease
Resource: http://www.orphadata.org/

Genes (101):
AADAT, AARS1, ACACA, ADCY1, ADGRA3, AGAP1, AKAP1, ANK2, ARHGAP35, ATP2A2, ATRN, B4GALNT1, B4GAT1, BRMS1L, BSN, CADPS2, CAMSAP2, CAP2, CASKIN2, CDC42BPA, CKAP5, CLDN12, CPE, DHCR24, DLG5,
DST, DYNC1H1, EHBP1, EPB41L1, EPB41L4B, EPB41L5, EXD2, EXOC6B, FAT1, FOXRED2, GALNT18, GAREM1, GARNL3, GCSH, GOT1, GOT2, GPHN, GPRASP2, HACD3, HOMER1, HSP90AB1, HSPA12A, JPH1, KCTD3, KIF21A,
KIFBP, KLHL23, LANCL1, LRP6, LRPPRC, MAGI1, MAGI3, MAP4, MATCAP2, MBTPS2, MRTFB, MTHFD1, MYO6, NCKAP1, NDFIP2, NDUFS1, NR2F2, NUDT12, OGDHL, ONECUT2, PARP2, PCLO, PDHX, PHKA1, PKP4,
PLEKHH1, PREPL, PTPDC1, PTPN11, PTPN21, PTPRG, RBFOX2, RTKN, SCD, SELENOI, SEPTIN8, SOX9, SPTBN2, SYT7, TANC1, TCAF1, TEAD1, THAP10, TMEM237, TOMM70, UNC13B, ZC3H14, ZDHHC9, ZFYVE9, ZNF112,
ZNRF3
